GO term: regulation of mRNA stability involved in cellular response to UV
Species: Rattus norvegicus
Database: Gene Ontology annotations
Description: Any regulation of mRNA stability that is involved in cellular response to UV.
Identifier: GO:1902629
Synonyms: regulation of mRNA stability involved in cellular response to ultraviolet light stimulus; regulation of mRNA stability involved in cellular response to ultraviolet radiation stimulus; regulation of mRNA stability involved in cellular response to UV light stimulus; regulation of mRNA stability involved in cellular response to UV radiation stimulus
Parent terms: is a regulation of mRNA stability; part of cellular response to UV
Aspect: biological process
Evidence codes: ISO sequence orthology

Genes annotated directly (1):
- Npm1 (nucleophosmin 1): involved in, ISO
